Disease: familial hemiplegic migraine
Species: Homo sapiens
Database: Rat Genome Database disease ontology annotations
Description: A migraine with aura that is characterized by temporary numbness or weakness, often affecting one side of the body (hemiparesis). Additional features of an aura can include difficulty with speech, confusion, and drowsiness.
Identifier: DOID:0060178
Synonyms: familial hemiplegic migraines
Parent terms: is a migraine with aura
Child terms with annotated genes: familial hemiplegic migraine 1 (2); familial hemiplegic migraine 2 (1); familial hemiplegic migraine 3 (1)
Evidence codes: IAGP association of genotype and phenotype; ISS sequence or structural similarity

Genes annotated directly (3):
- ATP1A2 (ATPase Na+/K+ transporting subunit alpha 2): IAGP from ClinVar PMID:11439943; IAGP from ClinVar PMID:12953268; IAGP from ClinVar PMID:15159495; 27 more
- CACNA1A (calcium voltage-gated channel subunit alpha1 A): IAGP from ClinVar PMID:10024348; IAGP from ClinVar PMID:23934111; ISS from MouseDO
- SCN1A (sodium voltage-gated channel alpha subunit 1): IAGP from ClinVar PMID:18621678

Further genes annotated to more specific terms (1):
- WDR45 (WD repeat domain 45)
